Organism: Rattus norvegicus
Source: Gene Ontology annotations
Aspect: biological process
Evidence codes: IEA electronic annotation; ISO sequence orthology; ISS sequence or structural similarity

Genes annotated directly (3):
- Mir27b (microRNA 27b): acts upstream of, ISO
- Rb1 (RB transcriptional corepressor 1): involved in, IEA; ISO
- Tsku (tsukushi, small leucine rich proteoglycan): involved in, ISS; ISO

Genes annotated directly: involved in, ISO (6):
Mir9-1 Mir9-2 Mir9-3 Mir98 Pdcd4 Tp53inp1

GO term: negative regulation of myofibroblast differentiation
Any process that stops, prevents or reduces the frequency, rate or extent of myofibroblast differentiation.
Identifier: GO:1904761
Synonyms: down regulation of myofibroblast cell differentiation; down regulation of myofibroblast differentiation; down-regulation of myofibroblast cell differentiation; down-regulation of myofibroblast differentiation; downregulation of myofibroblast cell differentiation; downregulation of myofibroblast differentiation
Parent terms: is a negative regulation of cell differentiation; is a regulation of myofibroblast differentiation
Regulates: negatively regulates myofibroblast differentiation
